gray platelet syndrome
Homo sapiens, Rat Genome Database disease ontology annotations

A blood platelet disease characterized by selective deficiency in the number and contents of platelet alpha-granules, macrothrombocytopenia, enlarged platelets, myelofibrosis, splenomegaly, and increased bleeding time that has material basis in homozygous or compound heterozygous mutation in the NBEAL2 gene on chromosome 3p21.

Identifier: DOID:0111044
Synonyms: BDPLT4; GPS; gray platelet syndromes; grey platelet syndrome; grey platelet syndromes; platelet alpha-granule deficiency
Parent terms: is a autosomal recessive disease; is a blood platelet disease; is a syndrome; is a Inherited Blood Coagulation Disease
Evidence codes: EXP inferred from experiment; IAGP association of genotype and phenotype; ISS sequence or structural similarity

Genes annotated directly (2):
- GFI1B (growth factor independent 1B transcriptional repressor): IAGP PMID:24325358
- NBEAL2 (neurobeachin like 2): EXP from CTD PMID:21765411; IAGP from ClinVar; IAGP from OMIM; 6 more
